Organism: Saccharomyces cerevisiae S288C
Source: Saccharomyces Genome Database phenotype annotations

Genes whose perturbation gives this phenotype (1):
- PAD1 (phenylacrylic acid decarboxylase PAD1): overexpression, homozygous diploid PMID:11693915

Phenotype: utilization of carbon source: increased (mannose)
Parent terms: is a utilization of carbon source: increased
